6-pyruvoyltetrahydropterin synthase activity
Dictyostelium discoideum, Gene Ontology annotations

Catalysis of the reaction: 7,8-dihydroneopterin 3'-triphosphate = 6-pyruvoyl-5,6,7,8-tetrahydropterin + H+ + triphosphate.

Identifier: GO:0003874
Parent terms: is a carbon-oxygen lyase activity, acting on phosphates
Aspect: molecular function
Evidence codes: IBA biological aspect of ancestor; IDA direct assay; IEA electronic annotation

Genes annotated directly (1):
- ptsA (6-pyruvoyltetrahydropterin synthase): enables, IDA PMID:8660315; IEA; IBA
